Organism: Homo sapiens
Source: PanelApp Australia gene panels (green: diagnostic grade; amber: borderline; red: low evidence)

Genes on the panel (30):
- ADAMTSL4 (ADAMTS like 4): green, (biallelic; Ectopia lentis et pupillae, AR (MIM#225200); Isolated ectopia lentis, autosomal recessive, AR (MIM#225100), Craniosynostosis with ectopia lentis, AR (MONDO#0011)
- ASPH (aspartate beta-hydroxylase): green, (biallelic; Traboulsi syndrome , MIM#601552)
- B3GLCT (beta 3-glucosyltransferase): green, (biallelic; Peters-plus syndrome, MIM# 261540) PMID:18798333 PMID:19796186
- BMP4 (bone morphogenetic protein 4): green, (monoallelic; Microphthalmia, syndromic 6, MIM# 607932; Anterior segment dysgenesis) PMID:32224865 PMID:31053785
- CENPT (centromere protein T): amber, (biallelic; Syndromic disease, MONDO: 0002254, CENPT-related) PMID:29228025
- COL4A1 (collagen type IV alpha 1 chain): green, (monoallelic; Angiopathy, hereditary, with nephropathy, aneurysms, and muscle cramps 611773; Brain small vessel disease with or without ocular anomalies 175780) PMID:21730847 PMID:16598045
- COL6A3 (collagen type VI alpha 3 chain): amber, (biallelic; Peters anomaly) PMID:33304895
- CPAMD8 (C3 and PZP like alpha-2-macroglobulin domain containing 8): green, (biallelic; Anterior segment dysgenesis) PMID:32274568
- CRYAA (crystallin alpha A): amber, (monoallelic; Anterior segment dysgenesis) PMID:32791987
- CYP1B1 (cytochrome P450 family 1 subfamily B member 1): green, (monoallelic; Anterior segment dysgenesis 6, multiple subtypes, MIM# 617315) PMID:32499604 PMID:32224865
- ELP4 (elongator acetyltransferase complex subunit 4): green, (monoallelic; ocular dysgenesis caused by defects in PAX6 regulation MONDO:0700246) PMID:24290376 PMID:17679951
- FBN1 (fibrillin 1): green, (monoallelic; Ectopia lentis, familial (MIM#129600))
- FOXC1 (forkhead box C1): green, (monoallelic; Anterior segment dysgenesis 3, multiple subtypes, MIM# 601631; Axenfeld-Rieger syndrome, type 3, MIM# 602482)
- FOXC2 (forkhead box C2): green, (monoallelic; Lymphedema-distichiasis syndrome 153400) PMID:12766066 PMID:21730847
- FOXD3 (forkhead box D3): red, (monoallelic; Aniridia, MONDO:0019172)
- FOXE3 (forkhead box E3): green, (biallelic; Anterior segment dysgenesis 2, multiple subtypes, MIM# 610256) PMID:16826526 PMID:27218149
- GJA8 (gap junction protein alpha 8): green, (monoallelic; Cataract 1, multiple types, MIM# 116200; Microphthalmia) PMID:30498267 PMID:29464339
- ITPR1 (inositol 1,4,5-trisphosphate receptor type 1): green, (both monoallelic and biallelic; Gillespie syndrome, MIM# 206700) PMID:27108797 PMID:31340402
- JAG1 (jagged canonical Notch ligand 1): green, (monoallelic; Alagille syndrome 118450) PMID:21730847 PMID:10051485
- KERA (keratocan): green, (biallelic; Cornea plana 2, autosomal recessive, MIM# 217300) PMID:25967529
- LAMB2 (laminin subunit beta 2): green, (biallelic; Pierson syndrome 609049) PMID:21730847 PMID:18672223
- LTBP2 (latent transforming growth factor beta binding protein 2): green, (biallelic; Microspherophakia and/or megalocornea, with ectopia lentis and with or without secondary glaucoma MIM#251750)
- PAX6 (paired box 6): green, (monoallelic; PAX6-related ocular dysgenesis MONDO:0800183) PMID:27081561 PMID:20132240
- PIK3R1 (phosphoinositide-3-kinase regulatory subunit 1): green, (monoallelic; SHORT syndrome, MIM# 269880) PMID:23810378 PMID:23810379
- PITX2 (paired like homeodomain 2): green, (monoallelic; Anterior segment dysgenesis 4, MIM# 137600; Axenfeld-Rieger syndrome, type 1, MIM# 180500) PMID:32499604 PMID:32400113
- PITX3 (paired like homeodomain 3): green, (monoallelic; Anterior segment dysgenesis 1, multiple subtypes, MIM# 107250) PMID:9620774 PMID:29405783
- POMK (protein O-mannose kinase): red, (monoallelic; Anterior segment dysgenesis, MONDO:0019503, POMK-related) PMID:40011789
- PXDN (peroxidasin): green, (biallelic; Anterior segment dysgenesis 7, with sclerocornea, MIM# 269400) PMID:21907015 PMID:24939590
- SOX2 (SRY-box transcription factor 2): green, (monoallelic; Peters' anomaly, no OMIM #; Microphthalmia, syndromic 3, OMIM # 206900)
- WRAP73 (WD repeat containing, antisense to TP73): amber, (biallelic; Anterior segment dysgenesis, MONDO:0019503, WRAP73-related) PMID:33693649

Panel: Eye Anterior Segment Abnormalities
This panel was developed and is maintained by VCGS. Anterior segment dysgeneses are a heterogeneous group of developmental disorders affecting the anterior segment of the eye, including the cornea, iris, lens, trabecular meshwork, and Schlemm canal. Clinical features include iris hypoplasia, an enlarged or reduced corneal diameter, corneal vascularization and opacity, posterior embryotoxon, corectopia, polycoria, an abnormal iridocorneal angle, ectopia lentis, and anterior synechiae between the iris and posterior corneal surface. Anterior segment dysgenesis can occur in isolation or as part of a more complex eye malformation or syndromic disorder. Also consider applying the Anophthalmia_Microphthalmia_Coloboma and Cataracts panels as indicated.
Parent terms: is a Ophthalmological disorders
